Organism: Homo sapiens
Source: ChEA3 tissue library, brain
Content: genes co-expressed with the factor in samples of this tissue

Co-expressed genes (300):
OLIG1, BCAN, NEU4, CRYAB, TSC22D4, APOE, PLXNB3, HIP1R, TNK2, ZCCHC24, PCDHGC3, OLIG2, RTP5, DAAM2, KCNJ10, RHOB, MTSS2, HAPLN2, PEA15, CMTM5, PLEKHB1, TTYH2, NFIX, GPRC5B, RGCC,
GGTA1P, CDK18, ZBTB47, BIN1, CARNS1, RTKN, SOX10, PRR18, SUN2, PDK4, NDRG2, SCD5, ABCA2, SIRT2, CNP, SHISA4, NDRG1, MOG, ADGRB1, SLCO2B1, SGK1, RASSF4, PAQR6, MYRF, LMTK1,
CSPG5, THRA, FGF1, CLIP2, PHLDB1, APOD, COL20A1, GPIHBP1, TREML1, ITM2C, PTGDS, SEMA3B, FAM107A, FA2H, DSCAML1, MAPK8IP1, ITPK1, ASIC4, TNS2, IGSF8, SEPTIN4, S100B, CSRP1, HTRA1, CERCAM,
AGT, CADM4, SEPTIN8, DPP7, MLC1, TF, APLP1, PADI2, ADORA1, TMEM151A, TP53INP2, TMEM235, MAG, ARHGAP23, CSF1R, DBNDD2, NACC2, DNAJB2, TMEM63A, OPALIN, GJC2, LIMS2, GFAP, RAPGEF3, MYO15B,
GATM, COL9A2, KLRC2, ITPKB, ADCYAP1R1, EPN2, LHPP, C2orf72, SELENOP, FEZ1, GSN, CTSF, WBP2, PMP2, TMT1A, SLC22A17, CD81, PLEKHH1, CNDP1, TNR, BCAS1, CLDND1, FOXO4, GAS2L1, FKBP8,
B3GAT1, BOK, TRIM47, PREX1, CD74, SLAIN1, HDAC11, MBP, ARHGEF4, COBL, LGI3, HSPA2, TOM1L2, MAP6D1, ANAPC2, EFHD1, HSPB8, GPR37, CLU, ARRDC2, ARHGEF37, GNG7, SLC25A18, TPPP, TNFSF12,
GPR37L1, ACAP3, PER1, CST3, MAP4, PSD2, VSIR, GRINA, SLC6A1, EVI5L, CDC42EP1, HR, ERMN, FXYD6, SIRPA, GPM6B, GLDN, CHADL, IZUMO4, COL16A1, ARHGEF2, SH3GLB2, QDPR, KCNIP3, OMG,
ATP1B2, ROGDI, MOBP, SHISA7, ATP6V0E2, BAALC, INF2, MINK1, ACO2, APBB1, GDF1, ZNF358, RNASE1, CERS1, RASD1, SNRNP70, RGS11, PLXNB1, NRBP2, YPEL3, ACSS1, GDI1, ALDOC, GIT1, S100A1,
ADGRB2, PNPLA6, ARAP1, RASSF2, MAL, UGT8, GALNT15, TMEM278, TMEM144, AHCYL1, IPO13, MLLT6, ENHO, KIF1C, AQP1, PLP1, CPNE5, KIFC2, SNTA1, SRCIN1, USF2, C1QL1, ADAP1, HLA-E, TMCC2,
LCNL1, GNAO1, ASPHD1, IL17D, MAPK8IP3, KAT2A, PDZD4, BTBD2, HCN2, GABBR1, PCSK1N, SLC5A11, SCG3, CRTAC1, NPDC1, VXN, TMEM59L, ZDHHC22, NLGN3, RAMP1, AGAP3, NSMF, HHATL, CYP2J2, TUBB4A,
C1QC, ASPNAT, GRK2, SLC25A23, ABTB1, SEPTIN5, HIPK2, U82695.9, AC007325.2, ZER1, LRRC4B, ABCA3, DGCR2, MGLL, TBC1D17, ADD1, ABHD8, ATP1A2, LPAR1, PHYHIPL, FAIM2, MT-ND3, MAN2A2, OLFM2, PSAP,
DGKZ, MTURN, TLE5, LHFPL3, BCL6, BRSK1, PSD, ST6GALNAC6, CLIP3, CENPB, ZBTB4, CYP27A1, P2RX7, BRINP2, RP11-295K3.1, SEC14L5, AIFM3, FXYD1, TMEM259, KIAA0930, CLPTM1, ELFN2, MT-ND2, NHERF2, NRXN2

Transcription factor: SOX8 (SRY-box transcription factor 8)
